Organism: Homo sapiens
Source: miEAA, miRWalk GO mature

microRNAs (66):
hsa-miR-155-5p hsa-miR-200b-3p hsa-miR-17-5p hsa-miR-196a-5p hsa-miR-149-5p hsa-miR-199a-5p hsa-miR-26b-5p hsa-miR-146a-5p hsa-miR-16-5p hsa-miR-181a-5p hsa-miR-26a-5p hsa-miR-183-5p hsa-miR-182-5p hsa-miR-449a hsa-miR-139-5p hsa-miR-30a-5p hsa-miR-342-3p hsa-miR-18a-3p hsa-miR-222-3p hsa-miR-34a-5p hsa-miR-20a-5p hsa-miR-744-5p hsa-miR-766-3p hsa-miR-186-5p hsa-miR-195-5p
hsa-miR-340-5p hsa-miR-34b-5p hsa-miR-27a-3p hsa-miR-130a-3p hsa-miR-423-5p hsa-miR-301a-3p hsa-miR-221-3p hsa-miR-18a-5p hsa-miR-29c-3p hsa-miR-224-5p hsa-miR-92a-3p hsa-miR-615-3p hsa-miR-1-3p hsa-miR-192-5p hsa-miR-93-5p hsa-miR-22-3p hsa-miR-335-5p hsa-miR-15a-5p hsa-let-7b-5p hsa-miR-122-5p hsa-miR-99a-5p hsa-miR-101-3p hsa-miR-629-5p hsa-miR-124-3p hsa-miR-215-5p
hsa-miR-197-3p hsa-miR-454-3p hsa-miR-92b-3p hsa-miR-765 hsa-miR-34c-5p hsa-miR-484 hsa-miR-483-3p hsa-miR-590-3p hsa-miR-296-3p hsa-miR-19a-3p hsa-miR-130b-3p hsa-miR-760 hsa-miR-29b-3p hsa-miR-106b-5p hsa-miR-24-3p hsa-miR-19b-3p

microRNA set: GO0060395 smad protein signal transduction
